Organism: Homo sapiens
Source: miEAA, miRTarBase mature

microRNAs (20):
hsa-miR-6789-3p, hsa-miR-8063, hsa-miR-7151-3p, hsa-miR-449b-5p, hsa-miR-4258, hsa-miR-34a-5p, hsa-miR-4438, hsa-miR-3149, hsa-miR-4698, hsa-miR-7150, hsa-miR-34c-5p, hsa-miR-551b-5p, hsa-miR-365a-5p, hsa-miR-4705, hsa-miR-449a, hsa-miR-365b-5p, hsa-miR-548au-3p, hsa-miR-8052, hsa-miR-3199, hsa-miR-4707-3p

microRNA set: ZMYM4
